Absent Radius MP:0000553
Mus musculus, Enrichr library MGI Mammalian Phenotype Level 4 2024

Set type: genes associated with a phenotype
Resource: http://www.informatics.jax.org/

Genes (9):
MORC2 Hotair TP63 Gli3 Rdh10 Rspo2 Sp8 Tfap2a Fgf10
